stress-activated protein kinase signaling cascade
Drosophila melanogaster, Gene Ontology annotations

The series of molecular signals in which a stress-activated protein kinase (SAPK) cascade relays a signal.

Identifier: GO:0031098
Synonyms: SAPK signaling pathway; SAPK signalling pathway; stress-activated protein kinase signaling pathway; stress-activated protein kinase signalling pathway
Parent terms: is a cellular response to stress; is a intracellular signal transduction
Child terms with annotated genes: stress-activated MAPK cascade (1)
Aspect: biological process
Evidence codes: IMP mutant phenotype

Genes annotated directly (1):
- Dok (Downstream of kinase): involved in, IMP PMID:16339186

Further genes annotated to more specific terms (1):
- Atf-2 (Activating transcription factor-2)
